# Combined immunodeficiency due to OX40 deficiency ORPHA:431149

Organism: Homo sapiens
Source: Enrichr library Orphanet Augmented 2021
Set type: genes associated with a disease
Resource: http://www.orphadata.org/

Genes (101):
P2RY10, TNFRSF4, TBC1D10C, OSM, CD52, TNF, HCST, GIMAP6, CD247, IL10RA, TIPE2, PIK3R5, GIMAP5, BIN2, JAML, CCR7, CXCR3, CD5, GRAP, GIMAP7, TRAC, TMEM273, TNFSF8, LTA, CD7,
CD3D, PTPN7, CTLA4, CYTH4, ARHGAP9, CCL4L2, BATF, ARID5A, NCF4, SAMSN1, CORO1A, SNX20, WAS, LAT, RASAL3, SLAMF1, CD3E, CD2, S1PR4, PTPRCAP, CCL3, ITGAL, CXorf65, SASH3, IL2RA,
TNFRSF1B, LSP1, TRAF1, CCL4, ABI3, MFNG, ACAP1, GPR132, ICOS, ZAP70, GZMB, TAGAP, GIMAP1, PRF1, IL2RG, CD53, TNFRSF18, SELPLG, GZMM, GPSM3, GIMAP4, TBX21, GNLY, GMFG, ARHGAP30,
CYTIP, NKG7, CST7, SIRPG, ALOX5AP, IL2RB, CCR5, SIT1, PARVG, ITGB2, UBASH3A, LAPTM5, CD48, CD300A, LCP2, LTB, PSTPIP1, NCR3, CEACAM21, FERMT3, TRBC1, MYO1G, HCLS1, PDCD1, MEI1,
DOK2
